FOXA2_HepG2_hg19_2 (part 1 of 2)
Homo sapiens, Harmonizome dataset ENCODE Transcription Factor Binding Site Profiles

Set type: transcription factor binding site profile
Association: gene-transcription factor binding site profile associations by binding of transcription factor near transcription start site of gene in cell line
Measurement: transcription factor DNA-binding by ChIP-seq

Genes (5607):
ANKRD37, BCL9, MRPL41, PEAK3, LINC00273, SMCR5, SKIDA1, DCP2, SNORD45C, LEFTY1, UNC93A, TAS2R13, MARCO, DARS1, ARID5B, WAC, EXTL2, SPTSSA, PCNA-AS1, HSD17B7, STC2, TAF15, ARHGAP24, SLC60A2, FRAT1,
RALGAPA1, RCOR1, CRIP3, MLXIP, PRRT2, IFIT5, APOA5, ZNF775, ART5, SSBP1, RNF114, FAM8A1, SLC29A4, FGD4, MPP3, KIF3B, OPN3, UFC1, NUP133, PDCD11, PRKDC, SFXN3, PGAM2, PZP, TBC1D23,
MIR4466, RANBP10, GCNT2, PDCD6IP, NGEF, GLI4, CMSS1, SWI5, KCNE3, UBL5, UQCR11, PCMTD1, MIR3960, EPHA1, GNMT, NFE2L2, ZFP36L1, RAB34, CBX8, USP38, HMG20B, SAMD10, SLC30A10, MIX23, TNFRSF1A,
BCL2L2-PABPN1, HINT3, ALDH1A1, TCN2, RBM12B, ARG1, MIR3939, COX20, GABRG2, KLC2, WDR3, SAMHD1, AEBP2, UHRF2, PLIN3, SMARCA1, ANP32A, TPH1, DENND4A, MED30, ANG, NIT2, ORC2, HELZ, LOC100286922,
TYW1, C10orf67, NKD1, URGCP-MRPS24, ACAD11, ANKRD28, GRB14, CTU1, GPR160, PNRC1, SREK1IP1, PSAT1, CYP4F3, TMEM232, H3C7, DPAGT1, TTK, COQ6, ETV6, RPL14, PYGL, OIP5-AS1, TP53INP1, LIMD2, C2CD2L,
PPP5C, CNOT4, FAM162A, SNORA13, CALD1, ECI1, ZC3H4, DNAAF9, LOC389247, QPRT, APPL2, SKA2, DDX6, CEP63, GH1, UBE2W, AGR2, TYW3, HSPA8, SERPINB1, PAXBP1, IFI6, GIPR, RAB8A, TECPR1,
POLDIP3, UBALD2, SP2, MRPL16, SPEN-AS1, RASSF6, DCAF7, SLC2A12, HEG1, DCBLD1, CNOT10, CHD2, H2BC11, ZNF100, CCNG1, GPR19, CIMIP5, PIP4K2A, ATP1A1-AS1, TFB2M, LOC494141, FNIP2, KIF16B, CENPU, CXCL8,
CFLAR-AS1, TLCD4-RWDD3, DPP7, GLB1, IGBP1, SNX16, NIPSNAP1, MED28, BDP1, PSMB3, ALDH6A1, PEX19, YJU2, FAM169A, TREM1, ZNF362, STK35, CCDC9, KLF3, SMC1B, ZDHHC17, CCDC198, RMI1, BBS9, PAIP2,
CCNL2, NDUFA8, H3P6, SMIM19, FAM131C, AP4E1, ABCA5, DNAJC21, PLEKHF2, TMEM45B, KLF7, KBTBD2, MYOC, BRAF, PDE6D, CHURC1-FNTB, TPX2, TOB1, H2AC6, LRP1, NUDT3, PFDN1, UQCRQ, LOC113230, DBR1,
CASTOR2, RPL23AP32, RASSF9, RNF217-AS1, TMIGD1, ZNF395, SNORD48, MIDEAS, CAMSAP3, DUSP14, TM2D3, F11R, RBCK1, RALGPS2, RABGAP1, CABIN1, PES1, PTGR1, MIR618, SNORD12B, MTUS1, RORC, TRADD, ADD3, MIR933,
PIM2, ACADM, SLC43A1, PCDH20, CDKN1B, CNST, RPL19, LOC100128361, ACP1, ATRAID, TSG101, NPTXR, QTRT1, ZNF704, ZNF292, TP53I11, KLC4, SERPINA1, PLXNB3, DDX52, MRPS15, SNORD49A, CLASP1, SOS1, CTDSP1,
TTI1, SUCLG1, SRSF2, HEXIM1, ENOX2, MIOS, GON4L, LOC100506804, CRY2, CAPN9, ARID1B, KRT4, EMBP1, BCL2L2, MTMR4, YAE1, GBP1, EVI5L, SCAP, AGO4, NSMCE1, HACL1, ABRAXAS1, BPIFB1, PIPOX,
GOLGA3, TMEM237, HPR, UBALD1, CEP70, RTBDN, CEP68, PAQR9, ALB, EGLN1, COL27A1, TFB1M, MAML3, RBP5, C19orf25, ASAH2, NDUFA6, DDX49, WDR83OS, MAFG, ACSS3, AFP, ANGPTL1, APOL4, CREB3,
PGS1, RAB17, MIR4522, SPAG16, SERPINA7, CLCN7, FEZF1, HSD17B2, TTC23, BBS10, ACOT2, NKX3-2, SIX4, AASDHPPT, GABARAPL1, CTCF, ZBTB21, IER3, TRAPPC11, IPO4, EXOSC5, LOC644656, SERPINA3, PCOLCE, DHX32,
SMYD5, PNPLA3, ISOC2, RPL27, AGBL2, TSC22D4, CD209, CTDSP2, LRP5, PDCD7, SKA1, ALMS1P1, KDM6A, SERINC4, LOC286359, SYK, TGFB3, MIR1245B, NUB1, ARMCX5-GPRASP2, STT3B, PTCD1, FBXO40, TM9SF4, TMEM256-PLSCR3,
ZNF251, SYDE2, SMAD9, SPART-AS1, NAA15, P4HA3, LIPT1, USPL1, CCDC97, TMEM209, WTAP, CDK6, ST6GALNAC1, OTC, CPSF1, SYT11, NUGGC, DGKA, UBE4B, C5, PTTG1IP, TSHZ2, PYY, KPNA2, AURKA,
ZNF280A, NIF3L1, MKRN2, SBDS, CDIN1, KDM5A, SLC25A15, FAM187B, PPM1D, ATP9A, CLIP1, THRB, SETD3, PPP3R1, FOXO4, CD68, CEBPG, LMBR1L, GFOD2, RAD21, KNTC1, PAQR7, RILP, ZNF318, PSMG3,
FRAT2, MRPL44, NFATC3, SLC25A45, CAPZB, CYP4F11, LINC00272, GSTT1, RHBDF2, LRRC25, POLR1A, SLC23A1, DHRS4L1, ANKRD49, H4C11, SNTB1, CKLF, MPC2, GAST, PRTG, ADPGK, SULT1A2, TJP1, YWHAE, NOL6,
PCBP1, NRSN1, GANC, BBS1, RNU12, DCAF8, OR6B1, ESRP1, NFIL3, TDP1, ATP6V1B1, GALNT3, CCS, SMPD3, CFHR5, MIRLET7A1, FTO, TMEM167B, GYG2, NSDHL, ADAMTS6, S100A11, FERMT1, MRPL34, MASP1,
OSBPL6, CPA5, MIR21, SPRED2, IARS1, TMEM192, PCTP, PANK1, NEDD4L, EVA1A, SLC35G6, ADPRHL1, WDR13, TARS2, LINC00111, RUFY1, CKS1B, DLGAP5, SLC22A3, DTD2, LOC100288846, MIR181A2HG, PKD2L2, TMEM107, ERMARD,
OIT3, SERPINF2, HM13, UBP1, METTL15, UBL7, CNNM3, TRUB1, SLU7, ZNF221, SLC16A1, SGPL1, SOD1, PTPN4, CYB5D1, MED24, MB21D2, TAF11, PLRG1, AAR2, PARP4, BNIP3, H2AZ2, SOAT2, RUNDC3B,
PIEZO2, RTN4, FAM91A1, DRAP1, PIKFYVE, N4BP2L2, PROSER1, KIAA0586, ARID2, FADD, ARHGAP17, MOCS2, ADH4, SLC38A2, MIR520G, GAB2, VAPB, MMAB, DSP, SLC35D1, FLJ33534, TAF8, ZNF274, F11, DGKG,
OSBPL11, GNS, MRPL40, RPL32, AKAP17A, LINC00479, PSMA2, HES5, LOC150776, CA13, IGF1, ZNF33B, SEMA3E, GAB1, IL17RC, TUBA1A, NEMF, MED1, PSTK, FDXR, CPEB3, STX2, FOXN3, WDR81, DHCR24,
RAB39B, AKAP8L, SENP8, SPMAP1, UNC93B1, RARB, SLC6A2, EIF4EBP3, LGI4, TPGS2, NFE2, WHAMM, ZNF616, YOD1, RAD23B, BCAS3, RPL32P3, INSIG2, OSBPL2, GJC3, UTP25, SLC25A20, PET100, BBX, ARL2-SNX15,
KRTAP3-1, KATNAL1, DDX5, NAA80, TBC1D22B, FILIP1L, IL1RAP, ZNF596, LNPEP, PAQR8, DSC2, PLEKHA7, CFAP91, TAOK3, ANGPT2, ZNF585B, FUT8, ADGRL2, PEDS1, CCNP, PAK2, MGA, FBXO28, SLC15A4, ZFTA,
HTR1E, H2BC14, ALG8, ZFP1, ELP3, FGFR1, ALDH1L1, MIR4713, OCLN, ABHD4, PMM2, PLA2G2E, PALMD, NBR2, PCBD1, MIR3618, FDPS, TMEM33, RPP30, FUT6, ATP5MC1, HAT1, PNPLA1, HSPG2, FZD4,
IGFBPL1, ZNF542P, JUNB, MAFF, ITPA, ESAM, H2AC17, SLC2A4RG, CHST13, ZNF821, CDK5RAP1, HNRNPA3, ZNF213, SNHG11, SEMA4B, VPS45, PACSIN2, NAPEPLD, HS2ST1, RNF145, MRI1, DBI, CACNA1H, ZFYVE1, LOC286059,
OGFOD2, RASA2, MIR3653, TERF2IP, ATRX, KRT13, TBX18, MIR3654, SPECC1L, SNORD2, EBPL, LINC00240, SLC39A14, MIR1244-2, C20orf96, SACK1G, CPSF4L, NTMT1, TAX1BP1, H1-10, NID1, EARS2, PLGLA, GPR135, DDX27,
BRPF3, EZH1, CD14, DDX17, TNFAIP1, LDLR, EEF1E1, RACGAP1, FBXO21, PHF3, MBNL2, SMAD6, DRD3, SH3YL1, SH2D4A, ARIH2OS, YWHAZ, MRPL10, ACTR3C, MBD5, RBFA, SNORA50C, HPX, DIO3OS, CES1,
HIBADH, CRYGD, FAM20C, CDC25A, ZNF772, MIR1245A, PPDPF, FCHO1, USP3, RFTN2, TMEM123, NLK, SORD, NUDCD1, SERPINA9, PSMD8, DLEU2, BAG1, SERPINA10, FBXO7, ZNF182, CST9L, ANP32E, CNKSR3, NMT1,
CENPF, MICALL1, KRABD1, MRPL2, HMGN3, XKR9, ZNF670, TRAPPC6A, C12orf60, ARID4B, APPL1, TSKU, COPG1, QSOX2, IBA57, ANKS1A, DSCR9, DENND5A, ASB8, RRP7A, PTPMT1, MIR148A, MIR636, CASP3, SUB1,
SNHG32, PIK3CA, TBP, CLN3, SNHG3, MTOR, DPP9, CYP4A11, EXOSC2, RPIA, PECR, PRRG2, USP34, RAD21-AS1, ZNF625, TAOK1, SNORD72, PRH1, PROSER2, MAL2, YTHDF2, PITX2, SRARP, SNORA74A, FAM174B,
RPS6, CAMLG, SYCN, ITM2B, CA8, SHROOM4, PTP4A1, PRORSD1P, CST13P, COL6A4P1, IDH1, BMERB1, NUMA1, ELF1, MAPK13, CCDC148, RNF19A, XPO7, TDP2, MIR376C, RASGEF1A, CDK3, CCDC6, ATXN1, ABCD1,
LFNG, SULT1E1, H2AC8, AKT1S1, SNAR-E, ZNF763, TMEM213, TIPARP-AS1, CTNNAL1, THOC7, RBM28, GALM, SAT1, SLC22A10, GATA6, VPS35, ZNF513, CBX4, SPAST, LOC653160, ZDHHC4, ZNF740, DLX4, FOXN1, UGT2B11,
PXMP2, COA3, DENND5B, PDS5B, ETHE1, CARF, SLC68A1, TPCN1, DIAPH1, ZSWIM8, LRTOMT, SERPINA5, PPP6R3, MELK, ATAD2, PPM1B, CTNNBIP1, HPD, BRMS1L, ASGR1, MSI2, SP140L, SLC25A25, VPS26C, NRBF2,
AHSG, ORC5, SLC45A3, DNAJC19, ATG4C, KHDC4, STUM, BHLHA15, NOP16, CATSPERE, CCT5, STRN3, FBXW5, PABPN1, TMEM98, STAMBP, EIF2B4, GOT2, YLPM1, CTC1, LYRM7, DPY19L4, MIRLET7I, RNU11, H2AC12,
KRT8, USP42, PTAR1, FIS1, USP18, PARP1, MIR130A, SPAG5-AS1, CAPN10, MTHFR, RRAS, HPS3, SRD5A1, MIR3142, PLPP2, PRPF8, JTB, SIVA1, CCL15, CIMAP3, PTPN1, VTN, C3orf70, CKAP2, TMED6,
TTLL6, DYNLT4, UBQLN1, SLC51A, LRRC61, CLDN4, DUOX1, POLD4, MIR3921, LINC01549, NR5A2, DCTN5, TMEM52, CHST15, AHSA1, SLC49A4, SLC7A7, TEDC1, PARD6G, MADD, ABCC3, ATP6V1G2, PELI2, ZFHX3, CLCN4,
TBC1D24, RRAGA, ZC3H12C, TTI2, HGD, LRP1B, C11orf68, ESF1, LINC02693, SYS1, C8orf44-SGK3, ZHX1, BET1, LIG3, NAA60, ME3, ARHGAP5, KDF1, LPP-AS2, LPGAT1, RAD50, OGFRL1, NSL1, TMEM101, DNM2,
SIRT4, EIPR1, IER2, PPA1, GJB1, POLR3D, ALPK2, HSPA1L, FUOM, EMC9, PTP4A2, SDHD, ARHGAP11B, TRAF4, NUDT21, LOC100132356, C1orf116, DCHS1, MIR623, ATF6, MXD1, L2HGDH, MCM4, TEN1, MIR7-3HG,
MRRF, MED22, DOCK1, SPAG5, EEF1B2, CMPK1, HOOK3, SUSD1, RPUSD2, SLC22A23, NAA38, NDUFC2-KCTD14, GAPDHS, MITF, SLC50A1, P2RY8, PECAM1, TEFM, MCTS2, C4orf46, CPT2, UBE2G2, MYO5C, UBE2A, DPH1,
EXOSC8, POLR1H, NFX1, MPZL2, TMEM242, LOC148413, SMIM15, F2, PLAA, DRAM2, CDK2AP2, SLC5A6, SACK1H, CLASP2, TRAPPC1, SNORA14B, CCNT1, POU6F1, MIR9-2, MRPL32, SOCS5, SLC19A3, RBM26-AS1, MIR4256, CLCN6,
PRNT, CATIP, SEMA4G, NFKBIB, DUSP28, RPUSD4, BICRA, SNUPN, C1GALT1, ZNF670-ZNF695, C1S, C6orf52, KCNH8, KIF25, MASP2, CDK2AP1, TOMM20, KIF9, PGAP1, LURAP1L, NUDT6, HDGF, ZNHIT2, PBLD, CFAP90,
AMH, FLJ37201, TMEM245, FYRD1, CHMP4B, APOOL, MYLK4, SCMH1, MALAT1, TMEM106A, FGFR1OP2, SS18, ZC3H18, CAB39L, KLF6, KIZ, PIGS, HABP2, LPAR3, PPP6C, FKBP14, PPM1N, PLA2G6, OR8B8, FREM1,
CRYZ, ANKRD24, HHIPL2, CDC25B, BTBD7, NEO1, C9orf72, ABCD3, TRIM23, TNFAIP3, CFAP97, TMCO6, CARD6, ATF7IP, TANGO6, CDIP1, QSER1, HGC6.3, NAB1, ATP1A1, ATXN7, ZBED1, GOLIM4, KLHL5, DOCK11,
MTMR10, KIF11, MAK, LGR5, GPRC5A, PTCHD4, ATXN1L, SOWAHC, GDPD5, DYSF, G2E3, HIF1A-AS2, TRIM44, AKT2, MIR4313, COL18A1-AS1, CPPED1, GCNT3, FGF1, ASB1, RNF26, MIR3124, ASB16, SPAG1, SLC11A2,
NFKBIL1, UBA7, AARS2, PCK1, LINC00482, RFC5, ENSA, CREB3L2, PIP5K1A, AKAP19, LOC441204, SLC61A1, PDCD4, SDR39U1, MIR658, AHNAK, LPXN, CREBL2, ZNF81, DDX28, COMMD2, CASP9, BCL2A1, MSMO1, CDC42EP4,
TOMM20L, DVL1, THUMPD3, RWDD4, GSTA1, CSRP2, ZNF341, LBP, ATL2, CEP135, B3GNT2, CASS4, GLUL, POR, DCK, NME7, DHRS3, DIS3L2, PPARGC1B, NCK2, RXRA, HTATSF1, DCUN1D1, EIF4E, LRRC2,
H2AC20, RCHY1, TUBA1B, RPL23A, GAL3ST4, CDCA3, FUNDC1, GSTO1, UNC119, MRPL46, TMEM217, HERC5, SDF2, RAB5C, RABEP2, PARD3, SRXN1, PSMD5, CWC27, CDC123, TRIM71, CEBPE, SPATA13, SLIRP-OT1, HSDL1,
RBMS2, HSP90AB1, KLHL24, RGMB, PABPC1, MIR3692, SLC2A4, IRF9, HECTD1, COG5, WDR48, CCDC38, MOGAT1, VCL, CDC42, ZNF516, EPS8L2, ATP1B2, PDCL, MRFAP1L1, EPS8, MAP3K9, LOC100505795, MAOB, MOGS,
MIMT1, MANBA, NEK3, DOC2GP, DYNC1LI1, TP53, EXOC3L4, UPB1, MYOM1, MIR1238, MIR4638, LYSMD4, CRBN, RPGRIP1L, CCDC117, FAM229B, ZNF253, GCKR, ZBTB42, GNB4, MNAT1, CABLES1, LSM4, SURF4, KCMF1,
GPR156, CYP2S1, PLA2G2A, PSMA3, LOC100288911, AFMID, LOC643441, ALDH7A1, PHOSPHO2-KLHL23, PSAPL1, NADK2, CYBA, TFAP4, LOC100507634, INTS1, MIR101-2, LINC01465, MIR4777, FRK, LOC257396, TAF4B, MAPKAP1, QPCT, C11orf24, SLC29A3,
LRRC28, ZNF860, CLP1, MTHFS, OVOL2, PCDHA11, EXO1, CCDC12, AGMO, EDC3, SLC17A1, GPATCH11, SH3PXD2A, MORN5, DKC1, WASF3, NEMP2, MIR4648, GALK2, KBTBD3, USP24, ZBTB1, STOM, PCYT2, TRAPPC2B,
TOP3B, SMAD4, SPG7, PHYHD1, SPEM2, LOC100131257, C2orf68, SPIRE2, UGT2B4, KNG1, SNRNP25, SF3A3, ZGRF1, ZNF800, ZC3H10, CIMIP2C, ARL5A, ID1, ATXN7L3B, AAA1, DHCR7, CITED2, SOAT1, MIR3622A, ANKHD1,
MT1B, ZNF326, NMI, TACO1, NEDD4, PHF8, RGN, UQCRC2, LEMD1, LOC100507537, PCGEM1, LCLAT1, INHBC, ZNF83, FRYL, PPP2R5A, PCNP, TKFC, MYDGF, CELF3, ZNF827, PPM1K, CSNK1G3, ALDH3A2, GJD2,
WDR20, LOC647323, UTP3, FBXL3, DNAJA3, PHIP, SLC5A9, ARMH3, MAP3K7, TMC8, TACC2, DPEP2, AMT, MDH2, LOC157273, XKR8, RPGR, LONRF3, FTL, ZNF2, MYO18A, EIF1AY, IGF2BP3, MYNN, LARP4,
BFAR, MIR4646, POLR2L, LOC100505782, VILL, ALG5, ODC1, MSANTD3-TMEFF1, SUPV3L1, LOC339807, NINL, RBMS1, TSPAN33, ARHGAP11A, C6orf62, CNOT11, TMEM219, PLEKHM3, FBXO32, ADORA2A-AS1, ENO3, SF3B5, TMEM186, HYPK, GRK5,
ZNF212, LRRC8A, EIF4EBP1, MRPS18C, POLM, ID3, XXYLT1, ERRFI1, OLMALINC, EIF3F, BCL2L11, SEC14L5, CP, CEP43, APOL6, TRIP10, CCDC86, TMEM169, MIR3682, RAET1E, FOSL2, LOC100130451, CRADD, FGF20, UBB,
ITGB5, DNALI1, ATP5PB, NCOA2, CRK, RNF122, VCPIP1, FMR1-AS1, HAGHL, AMFR, CNPPD1, CD46, MRPL58, FN3KRP, ZC3H12D, SNORD42B, IWS1, RPL11, GTF2A1, PCYT1B, C1D, ARRDC4, GPR35, RPL38, TBC1D15,
SETDB2, LIN54, DIP2C-AS1, USP46, RAD54B, HYKK, NDE1, MYCNOS, PTPRG, MIR3684, ZBTB6, LIPC, RNF213, PFAS, GDF9, PLEKHA8, GSTA2, CNP, RNF146, ASPH, CHST12, ITPR1, FAM184A, DSE, FSCN1,
DUS2, ZNF503-AS2, ZFAS1, CBX6, UAP1, DDB2, RPS6KB1, HELQ, IFT140, ZNF143, DOLPP1, HAGH, ADGRG3, SLC35F2, LOC643770, DENND1A, FRAS1, FMR1, PPIAL4F, SPATA2, RWDD3, RNF220, GARS1, DUSP10, CADM2,
CSDE1, SRC, NAPG, ESYT3, TMEM39B, MACROD2, ST3GAL6, COLCA1, CAP2, ATMIN, GCLC, LOC145783, HCCAT5, SNORD68, RAB41, ITIH2, NFXL1, U2AF1, FBXL4, TMX4, TIA1, FAM24B, CCN1, ESYT2, HSPBAP1,
MIR4663, EIF4EBP2, KANSL3, CDC50A, SLC37A4, ITGAE, SLC12A6, DEPP1, FGG, PIM1, PLEKHA8P1, CHRNA2, HNRNPH3, MIR4523, OR9Q1, SHLD1, PDK4, GNG4, H4C5, ST20-MTHFS, IGDCC3, ACVR1B, NCBP1, AIG1, ZNF181,
ZFX, LOC100132146, HACD1, CD55, COXFA4, PRND, RFXAP, COQ3, CDKN1A, CLYBL, HAAO, FOXA2, TRIM14, DORIP1, COPE, ZNF710, BCL2L1, AMOTL2, SUGT1P3, ARL14, ZBTB40, HDHD2, SNX27, SEC11A, TTLL11,
MBLAC1, GSE1, MKKS, MATN3, CCDC87, FOXP2, OXSM, SNORD43, EIF5A, SH3BGRL2, MIR4790, TMEM80, MIR624, HIGD1A, LOC100131347, ZNF680, UBN2, PSIP1, TSPAN7, KIF21A, CKLF-CMTM1, RHBG, ZSWIM6, SCARNA27, SNTA1,
ALDH8A1, JMY, VMP1, IRF5, ZNF484, CYP26A1, PTPDC1, RNF38, RRP12, UBE2Z, ATP5F1B, RNU4ATAC, FAAH2, EIF4A2, APOC3, MIR4637, BSG, HLTF, RFK, HSD17B7P2, NMRK1, ELMO2, PTGDR2, MIR4665, LINC00261,
ZWILCH, SNHG6, JHY, ATOH8, KPNA1, SYNE2, MIRLET7F1, FBXO22, NIPAL2, RTN2, ARRDC3, ACBD5, TTC28, FGFR4, ATAD5, PMS1, MIR4515, MIR22HG, STX16, ABI1, PWP1, ZCCHC24, ZNF839, IL1R1, C5orf22,
GABPB1-IT1, RAB2B, GPD1, A1CF, PFKFB1, TMEM86B, CPSF4, EHHADH, DMAC2L, CD164, MIR4484, PSME3, CHTOP, S1PR3, STAR, NME1, ASNSD1, PNN, RNFT2, HTR2B, NIPAL1, SETD1B, MAT1A, SLC25A36, SLC17A5,
HOXA11, IMPA2, COG7, BCL2, ZNF410, SLC16A5, RAB20, NMRAL2P, ABCB4, TSLIG2, CDC23, OGDH, EPRS1, AMY2B, TMEM259, CIRSR, RNF2, SSC4D, MIR612, POLG, GRK4, ERLIN1, ZNF385C, SRP54, CADM1,
STARD10, GFRA3, RNU6ATAC, PIK3R2, PTPN23, OTUD7B, ZNF219, SNORD101, DOP1B, HOXC13, MEF2B, VSNL1, TRIM3, ZSWIM3, OLFML3, SNORD50B, NCEH1, ZNF12, AP4M1, ATG101, CREBZF, IBTK, TMEM140, SUMO1, HIVEP1,
RBPMS, RCAN3AS, PSMD7, TOR4A, NRGN, PLAC8, ZFAND2A, SEC14L4, WWC1, FAM13C, TBC1D8, CDK2, COBL, E2F1, INSR, GREB1, ORM2, DEPDC5, PCDHGA1, ACOT1, ATP6V0A4, APOL1, SPRED1, FOS, NRAD1,
MINDY1, PTBP3, IL6, SSTR2, MOV10L1, PLS1, ZNF101, GYG2P1, ELAPOR2, SNX21, PRKAB2, KIFBP, PPP1CC, ZNF764, MTMR9, SNORA4, ANKUB1, DISC1, LOC391322, RASA4CP, RPL29, AATF, SPIN4, GRAMD2A, IL6ST,
ATP6V1G1, ULK1, SANBR, SHB, UTS2B, PARK7, LINC00222, XRN2, KLB, PRR11, REXO2, GPX8, LETM2, LOC100289361, ARPIN-AP3S2, PLEKHO1, ATRN, RPS6KB2, SFMBT1, MIR4664, ZMYND8, DUSP16, ACP2, PEG3, PRODH2,
DCDC1, DDAH1, GEMIN8P4, H2AZ1, FRA10AC1, PARS2, SLC51B, UCHL3, RAD51, EIF5, H2AC11, MARCHF3, CEMIP2, GBA3, LINC00597, MIR30B, CALM2, MIR936, ZNF652, PRORP, CHRNA4, GRK2, LOC100506368, RRM2B, BEND3,
ZNF222, MACO1, SEPTIN7, RHNO1, RAD21L1, LINC00426, STMP1, EEPD1, ATP6V0E1, LOC100422737, SNX5, RTRAF, CREB3L1, SNIP1, MRPS14, SHROOM2, OPN1SW, TBX4, NFATC4, METTL9, SPTBN1, LEAP2, VPS50, LPA, ASB16-AS1,
STAT6, LIMS1, SNORA60, NTAN1, NFKBIA, DHX29, SAMM50, RBL2, FOSB, MCM2, NFATC2, SEC61G, BOP1, SESN1, POC1A, TELO2, ZNF660, PRRC1, DAP3, PIGK, UBE2E1, COQ5, CRIPTO, ZNF503, A2M,
ARHGEF2, GPR119, FBXO8, RDH16, C9orf163, C6orf163, SV2A, OLFML1, SNX17, MAOA, LINC00112, ZSWIM4, PARP2, SYP, LAP3, MARCHF6, MCU, GAMT, SMIM24, SNORA5B, PUM1, PPP2R5E, ZNF174, VAMP2, TOP2B,
PSMB6, HDAC4, GLCE, ARHGAP42, SDCBP2, MACF1, TMCC3, SPOCK2, ZNF281, NGLY1, GPR83, MDN1, PER2, CTDP1, ACBD6, ITGAV, ODAPH, EHD2, FKBPL, KRTAP5-7, MIR190A, WFDC2, TMBIM4, DKK1, BRD9,
CCNA2, H2AC7, PLIN1, ADRB2, CDHR2, ALDH5A1, ZNF217, BCL7A, FCHO2, DGAT1, C10orf90, CEP76, TF, ZNF597, PRIMPOL, MRPL20, SNORA15, GSPT1, MIR2392, PKDCC, ACTR1A, ZSCAN22, LINC01011, WDR12, NPDC1,
SORBS3, SMARCD2, CAPG, FRG1BP, ACSL5, ANAPC5, MIR4651, OPA1, ZFP36L2, STAT1, LOC100506023, GGT7, STIL, SLC35F6, RPL4, CDK8, ITGB2, ZFP62, SNORD45B, ST7, KPNA3, ZNF57, STIM2, ZBTB14, MEG8,
CCDC62, MIR374A, ADRB1, PLEKHH3, USF3, RHEB, USP9Y, YPEL3, PCMTD2, PIF1, DCTN1, EXOSC6, NAA30, NHSL1, NEAT1, PHF12, COL16A1, EFL1, TNPO1, PTGR3, HMGB2, ZBTB34, SP100, BZW1, CS,
ZNF815P, CYP2R1, LRRC75B, SERINC1, AMPD2, UBE2Q2P1, LIN52, GPR180, IL18, RICTOR, LRP6, GABPB1, KMO, TCL6, SLC26A2, MIR199B, WASL, SERPINC1, CDK17, MIR548H2, TTC19, RFX2, TRIP4, LRR1, NXPH4,
CHURC1, CAB39, HHAT, NPPA-AS1, DNAH14, HBS1L, ARHGAP10, UGP2, PCNX3, CTSA, STK11, NSUN2, MMP2, SLC25A51, SNORA17A, CD8A, SNORD36B, TMEM128, TNP2, CCDC126, NKAPP1, C4BPA, KCTD2, VTRNA1-2, ATXN2,
GLMP, FBXO33, BLZF1, SCML4, NHLRC1, MARCKS, ZCWPW1, ITGAL, OLFML2B, HS6ST1, SNORA20, SNRNP48, CDKL4, F5, C8B, PIGU, RBPJ, PRKAA1, NFIA, HAUS6, TCIM, INPP4A, MIR516B2, PERP, DCP1A,
BCL2L14, LMNB1, UBXN8, ZNF623, SNORA7A, CBFB, MARCHF8, BLOC1S5-TXNDC5, MTNR1A, SYS1-DBNDD2, LRP4, TOR1A, ALDH18A1, MAP3K13, PALB2, ZBTB5, MIR760, MIR1915HG, PPP1R9A, NCOA6, UBXN7, PON2, EEF1AKMT1, EFNA1, ZNF638,
ZNF511, VPS37C, DIXDC1, NT5DC3, CBX2, OAZ1, COLEC12, MEPCE, PSMB2, BRIP1, RRM1, DIPK1A, MIR3687-1, USP43, LINC00339, EEF1E1-BLOC1S5, SLC2A8, DOC2A, TFG, ALDH1A3, ZNF598, UNC5B, SLC7A5P1, GNAT2, TPI1P2,
H2BC13, CANT1, LOC100507217, KANK4, MPRIP, HRG, CMTR2, MIR320A, HMGN2, ALG3, TRNP1, FCRLA, TMEM51, ELF5, IFNGR1, PALM3, PIK3IP1, LOC100131655, MRPL23-AS1, MIR3154, LRP10, LYZ, ZCRB1, CAPN13, SNRPB,
WDTC1, SNORA11B, TMPPE, APOM, RCBTB1, SPHK1, OTUD1, ACOT13, GRB2, LYL1, ALKBH1, KAZALD1, HP1BP3, ANKRD42, NPW, ARV1, EXOSC4, NR1H3, SLX4IP, PI3, CFL2, MIR4797, FXR1, FNBP1L, ZNF615,
CYB5R5, SSH2, WRAP53, MICOS10, QRICH1, ALDH3A1, TUBE1, LOC729970, NSD2, PHAF1, BRCA1, LOC100506071, RDH11, RRP15, ARMC1, MIR548H4, TMED10, MT1F, TAB3, ATP6V0CP3, FRRS1L, RAD51AP1, CCDC159, INF2, GLS,
INTS5, EIF2D, TAPBPL, HIVEP2, TBC1D12, SECISBP2, LSM1, RAPGEF3, LHX3, MBOAT4, UBE3C, ATP6V0B, DNMBP, PIK3C3, TNRC6B, CRLS1, APMAP, HNMT, MBL2, IDNK, ZFY, POLR3K, LOC100132352, ZSCAN32, ID4,
TRIM41, JAKMIP1, LOC155060, INAVA, IFT74, KLRF2, C18orf54, LUC7L2, PKD1L3, MRPL36, AKR1C4, EIF6, ZC3H6, MRPL3, ADI1, SAFB2, BPNT1, HOOK1, RUNX1-IT1, ITPR3, MIR2278, RDX, AP1AR, EIF1AX, SNORD35A,
PHETA1, INPP5B, ZNF761, POLR2A, ARRDC2, SLC44A1, PTPRN2, APOF, MAFG-AS1, POP7, PPM1G, WDR26, ENTPD3-AS1, PPP6R1, RNASE8, HHEX, ZNF709, TBC1D22A, SLC4A7, LOC100507140, RARG, NSUN6, SELENBP1, RBM39, FSAF1,
KIAA2013, ZBTB20, RNF144A, RGPD5, MEDAG, MIR4469, GLTPD2, BLTP3A, ZNF607, RAD18, H3C4, DAP, MIR3926-1, ZNF184, ODAD2, FMO5, IL6R, MGMT, PRSS41, LINC00469, LOC100287792, TPRG1L, ACAP3, HCAR2, CCN5,
KLLN, ATP11B, LIN28B, PARP11, TRAPPC13, SERTAD4-AS1, TSN, KLHL27, TMEM187, ZBTB10, AKR1D1, APOA2, MMD, BAHCC1, PLSCR1, FAM24B-CUZD1, ITPR2, NCOA4, MIR4505, F7, DAGLA, INMT, SCRN2, EEF1A1, WBP2,
TMEM135, RHOD, DYNLL2, CES4A, MRPS35, SHC3, TRMT44, SACK1E, KIF20A, SLC29A1, ASCC3, SNAPC1, TLR6, TMEM170B, ADAMTS9, CTDSPL, ERLN, PLA2G12B, LOC100287042, PRUNE1, ADIPOQ, FOXA1, AGFG2, PKD1L1-AS1, HNF4A,
KDM5B, STKLD1, SPCS2, RCC2, SUMF1, SUOX, AKAP14, TTC14, OSGEPL1, GPRC5C, CAMK1D, PAFAH2, SND1-IT1, TFDP2, CCNYL1, WWC2-AS2, SLC35H1, GTPBP10, ZNRF1, MIR3128, MSANTD3, F10, CETN4P, CCDC68, NEDD1,
FZD3, RPN2, PHLPP1, OAZ2, MTMR12, H2AC14, MIR4692, SPTLC1, MACIR, CCDC77, TRAK2, OGT, FOXJ3, GPC3, ANKRD31, ZNF443, MIR3651, EXPH5, GALC, AKAP1, GDAP2, GRB10, TMEM63A, NCF2, SPOP,
AK3, HMOX1, E2F4, RTN3, LGALS17A, TBC1D2B, SLC6A12, TBC1D17, ACTR3, ATP23, FBXO11, PPIL1, ZCCHC9, KMT5A, HAL, B3GNT3, LARS2, ZNHIT6, FMOD, CNOT8, ZFHX4, MAD2L1BP, GRAMD1A, KBTBD6, SNORA24,
CERS4, ATF1, SERPINA4, DACT2, ZFAND3, ACTR1B, SPC24, BMAL1, FST, MAP3K5, MOGAT2, ASB9, RNF10, PATJ, RINT1, TOGARAM1, GANAB, PRPF18, POLR1E, ACMSD, RASSF10, CMBL, NQO1, BMF, ZG16,
CNBP, COQ10B, MEF2D, ZNF564, FAM117B, STAG2, RHBDD3, ARPC5L, TM9SF3, JAGN1, MIR3190, TTC41P, ZNF547, NCR3LG1, LRRC1, QRSL1, RHBDL2, SH3RF2, SREBF1, ARPIN, PIEZO1, GHITM, NAT1, H2BC15, SLTM,
B3GALT1, ZNF792, DLEU1, ZNF883, IST1, PLAAT5, FGD1, TLX1NB, BMS1, SFXN1, RCC1, SOX9, NNT, GK5, FXYD1, GUCD1, TOB2, H1-4, SYNJ2BP, ARHGEF10L, TAF10, GLYATL1, ATP5PD, HPS5, SLC7A5P2,
PHACTR4, H2BC10, SETD5, CHD4, ARRB2, PRPF19, FGL1, EDEM1, SNHG29, GDF7, CHI3L2, ANKRD10, JARID2, TMEM43, MRE11, ZNF696, ZNF440, MIR4784, CCDC88A, MIR3648-1, SNORD121B, MIF4GD, ATG16L1, FSD1L, ETFDH,
CFP, SMAD2, DMTF1, DCAF6, LONP2, MKNK2, ERCC6, E2F8, SKP2, SPPL3, NR0B2, LAMTOR5, RTL8C, ETFA, DTX4, RASGRP3, LOC284865, SUN5, INO80D, RPH3AL, DNAJC16, TCAF1, SGK2, HSF1, MIR148B,
SEC22B, SNAI2, MOB4, EIF2S2, MIR4734, DHX36, GTF2H1, UBE2K, DUSP4, NRAS, DDC, ARHGAP12, GPX4, TBC1D20, MSL2, TADA1, CPNE5, HMX2, PCNT, SERPIND1, HNRNPC, PRKCD, MIR320C1, CFAP210, DQX1,
LRRC43, ABCA6, PSMD3, HIGD2B, ABT1, PAPPA, HP, MIR1180, OCRL, CD99P1, FCSK, DCAF10, THAP7, SIRT5, SNORA80B, DNAJB1, MIR3610, ZCCHC8, MZB1, LOC344967, TFF1, TRMT61A, DEFB127, EPB41L4B, THAP1,
PPIH, SNORD24, HID1, TLE2, DCTN2, ETV4, KIAA0319L, IVNS1ABP, BIK, CYB5R3, GTPBP4, AGT, MRPS31, ZNFX1, POLI, HRAS, PIAS1, F13B, NLRC4, SNORA55, GATAD2B, PI4K2A, MTARC2, LRRC8D, CUL3,
CHDH, GSTA7P, XYLB, ANAPC13, PRXL2A, CGNL1, LINC02817, VIRMA, ECH1, DIP2C, BLOC1S6, KLF15, MIR100, H2BC7, SLC38A7, EGOT, ATP5PO, TREML1, FLJ21408, HYCC2, ARB2A, LINC00239, SHPK, YPEL2, AMD1,
IL22RA1, ADAMTS18, B4GALT2, ID2, ZNF750, GSR, G6PC1, VMA12, PPP3CC, CENPQ, ESYT1, SERPINE1, HERPUD1, YIPF3, TCIRG1, UGT2A3, TAF1D, SHMT2, SNORD18A, ZNF689, BTBD1, KHNYN, CTNNA1, H3-4, DEPTOR,
RRBP1, MMP20, BMPR1A, ABCA1, DCAF4, TEX12, ATRIP, INTS4, CPEB2, MTURN, EPCIP-AS1, NUP43, ZNF17, NUP107, ZSCAN26, SUPT4H1, GLT8D1, C16orf95, TRAPPC3, CNTD1, ORC6, ROCK2, INTS12, GDF5, NAT8,
TFAM, NRSN2, MIR4796, MAGT1, EAPP, SERINC5, ITGA6, SCAND1, KNL1, SEPTIN2, LINC00242, PBX1, SRF, ITPRID2, TLN1, PHB2, BMS1P4, THBS1, SNAPC2, PDXP, CDC7, PDE4D, THPO, MIR454, WDR74,
CUL1, CCDC25, EMSY, ARHGAP28, AMACR, INHA, MIR4658, AASDH, BUB1B, SUPT16H, DBNDD1, LARS1, RGL2, RPL21, ASXL1, ISCA1, ING4, CTSO, ITIH3, SAV1, LTA4H, BBS12, CNEP1R1, AKIRIN1, ATXN7L1,
CCDC170, GOLGA2P5, GNB1L, MFSD11, CEBPB, EIF3J, PCSK6, PLA2G1B, HDAC7, KREMEN1, PHF11, C2orf76, GALE, PKP4, FGA, PHLDA1, RAB4A, LRP11, DHRSX, CNOT2, NCAPD2, C10orf95, LTBR, BTBD3, LOC100499194
